Pulmonary Arterial Hypertension, Hereditary Hemorrhagic Telangiectasia-Related
Rattus norvegicus, Rat Genome Database disease ontology annotations

Identifier: DOID:9001227
Parent terms: is a telangiectasis; is a Pulmonary Arterial Hypertension
Evidence codes: IDA direct assay; IEP expression pattern; IMP mutant phenotype; ISO sequence orthology

Genes annotated directly (97):
- Impa1 (inositol monophosphatase 1): ISO PMID:30604625
- Tpx2 (TPX2, microtubule nucleation factor): ISO from CTD PMID:41576688
- Ctnnd1 (catenin delta 1): ISO PMID:25593290
- Sox17 (SRY-box transcription factor 17): ISO from ClinVar PMID:25741868; ISO PMID:30029678; ISO PMID:33952808; 1 more | onset, ISO PMID:29650961 | susceptibility, ISO PMID:30527955
- Hbb-b1 (hemoglobin, beta adult major chain): disease progression, ISO PMID:22975101
- Kcnn4 (potassium calcium-activated channel subfamily N member 4): ameliorates, IMP PMID:28679649
- Notch1 (notch receptor 1): ISO from ClinVar PMID:18593716; ISO PMID:34739767
- Twist1 (twist family bHLH transcription factor 1): ISO PMID:25593290
- Sod3m1Mcwi: exacerbates, IMP PMID:21730301
- Pik3ca (phosphatidylinositol-4,5-bisphosphate 3-kinase, catalytic subunit alpha): ISO from ClinVar PMID:22209294
- Htr1b (5-hydroxytryptamine receptor 1B): ISO PMID:28473438
- Ifng (interferon gamma): treatment, IEP PMID:23867624
- Tyr (tyrosinase): ISO from ClinVar PMID:19865097
- Nnmt (nicotinamide N-methyltransferase): IEP PMID:27581040
- Vim (vimentin): ISO PMID:25593290
- Trpc4 (transient receptor potential cation channel, subfamily C, member 4): ameliorates, IMP PMID:24113457
- Ptgir (prostaglandin I2 receptor): treatment, IDA PMID:18552131; ISO PMID:22362844
- Ahr (aryl hydrocarbon receptor): ISO from CTD PMID:33836606 | severity, ISO PMID:33836606
- Fgf10 (fibroblast growth factor 10): ISO from ClinVar PMID:25741868
- Ptger2 (prostaglandin E receptor 2): ISO PMID:30103548
- Rarb (retinoic acid receptor, beta): ISO from ClinVar PMID:25741868
- Ctss (cathepsin S): treatment, IMP PMID:31017016
- Cdk1 (cyclin-dependent kinase 1): ISO from CTD PMID:41576688
- Ddah1 (dimethylarginine dimethylaminohydrolase 1): exacerbates, IMP PMID:31402164
- Kcnk3 (potassium two pore domain channel subfamily K member 3): ISO from ClinVar PMID:32581362
- Tnfrsf12a (TNF receptor superfamily member 12A): IEP PMID:23325387
- Pex1 (peroxisomal biogenesis factor 1): ISO from ClinVar PMID:10447258
- Cdh2 (cadherin 2): ISO PMID:25593290
- Eif5a (eukaryotic translation initiation factor 5A): ISO PMID:38261723
- Sms (spermine synthase): ISO PMID:38261723
- Bmpr1a (bone morphogenetic protein receptor type 1A): ISO from ClinVar PMID:25186627
- Il2 (interleukin 2): treatment, IEP PMID:23867624
- Topbp1 (DNA topoisomerase II binding protein 1): ISO from ClinVar PMID:25741868
- Ptgis (prostaglandin I2 synthase): susceptibility, ISO PMID:24605778 | treatment, IEP PMID:18612919; ISO PMID:11034952; ISO PMID:17635855; 1 more
- Map3k7 (mitogen activated protein kinase kinase kinase 7): treatment, IEP PMID:35582418
- Bmpr1b (bone morphogenetic protein receptor type 1B): ISO from ClinVar PMID:25741868
- Ptprd (protein tyrosine phosphatase, receptor type, D): ISO PMID:35848503
- Axin2 (axin 2): exacerbates, IMP PMID:28694128
- Pdcd4 (programmed cell death 4): treatment, IEP PMID:30240970
- Tmem70 (transmembrane protein 70): ISO from ClinVar PMID:17576681
- Il33 (interleukin 33): ISO PMID:29921553
- Commd8 (COMM domain containing 8): ISO from ClinVar PMID:25741868
- Notch3 (notch receptor 3): ISO from ClinVar PMID:22159056
- Eng (endoglin): ISO from ClinVar PMID:17576681
- Ptgdr2 (prostaglandin D2 receptor 2): ISO PMID:29970474
- Mir221 (microRNA 221): IEP PMID:28694128; ISO PMID:28694128 | ameliorates, IMP PMID:28694128
- Sbds (Sbds, ribosome maturation factor): ISO from ClinVar PMID:25741868
- Creb1 (cAMP responsive element binding protein 1): treatment, IDA PMID:33760143
- Apln (apelin): treatment, ISO PMID:23867624
- Mir140 (microRNA 140): severity, ISO PMID:27214554
- Smad9 (SMAD family member 9): ISO from ClinVar PMID:25741868
- Selenop (selenoprotein P): ISO PMID:32630589
- Fto (FTO, alpha-ketoglutarate dependent dioxygenase): IEP PMID:34310344
- Tgfbr1 (transforming growth factor, beta receptor 1): ISO PMID:25593290
- Mir143 (microRNA 143): ISO PMID:26311719 | ameliorates, ISO PMID:26311719
- Phip (PHIP subunit of CUL4-Ring ligase complex): ISO from ClinVar PMID:25741868
- Gc (vitamin D binding protein): ISO PMID:32041235
- Vars2 (valyl-tRNA synthetase 2, mitochondrial): ISO from ClinVar PMID:25741868
- Mir200a (microRNA 200a): treatment, IEP PMID:30240970
- Igf1 (insulin-like growth factor 1): ISO from CTD PMID:41576688
- Gdf2 (growth differentiation factor 2): ISO from ClinVar PMID:25741868
- Mir675 (microRNA 675): treatment, IEP PMID:30240970
- Gpx3 (glutathione peroxidase 3): ISO PMID:32630589
- C1qtnf7 (C1q and TNF related 7): ISO PMID:40504501
- Kcna5 (potassium voltage-gated channel subfamily A member 5): ISO from ClinVar PMID:25741868
- Foxf1 (forkhead box F1): ISO from ClinVar PMID:25741868
- Dohh (deoxyhypusine hydroxylase): ISO PMID:38261723
- Abcc8 (ATP binding cassette subfamily C member 8): ISO from ClinVar PMID:10204114
- Bmp7 (bone morphogenetic protein 7): IEP PMID:31542483
- Eif2ak4 (eukaryotic translation initiation factor 2 alpha kinase 4): ISO from ClinVar PMID:12215525
- Fbln2 (fibulin 2): ISO from ClinVar PMID:25741868
- Notch2 (notch receptor 2): ISO from ClinVar PMID:25741868
- Vcam1 (vascular cell adhesion molecule 1): ISO from CTD PMID:41576688
- Itga5 (integrin subunit alpha 5): ISO PMID:25593290
- Igf1r (insulin-like growth factor 1 receptor): treatment, IEP PMID:30240970
- Tmem63b (transmembrane protein 63B): ISO from ClinVar PMID:25741868
- Mir17 (microRNA 17): severity, ISO PMID:32600075
- Phf6 (PHD finger protein 6): ISO from ClinVar PMID:25741868
- Dhps (deoxyhypusine synthase): ISO PMID:38261723
- Acvrl1 (activin A receptor like type 1): ISO from ClinVar PMID:10767348; ISO from ClinVar PMID:11484689
- Trpc4<Tn(sb)Tngen>: ameliorates, IMP PMID:24113457
- Il1rl1 (interleukin 1 receptor-like 1): ISO PMID:29921553 | exacerbates, ISO PMID:25068163
- Park7 (Parkinsonism associated deglycase): exacerbates, IMP PMID:29069575
- Sod2 (superoxide dismutase 2): IEP PMID:20529999; ISO PMID:20529999
- Hesx1 (HESX homeobox 1): ISO from ClinVar PMID:19093031
- Cav1 (caveolin 1): ISO from ClinVar PMID:25741868
- Bmpr2 (bone morphogenetic protein receptor type 2): ISO from ClinVar PMID:10903931; ISO from CTD PMID:28415675 | treatment, ISO PMID:23867624
- Sod3 (superoxide dismutase 3): exacerbates, IMP PMID:21730301
- Kmt2a (lysine methyltransferase 2A): ISO from ClinVar PMID:22795537
- Ahsp (alpha hemoglobin stabilizing protein): ISO PMID:35710932
- Tbx4 (T-box transcription factor 4): ISO from ClinVar PMID:15106123
- Ddah1<em1Ywxu>: exacerbates, IMP PMID:31402164
- Nos3 (nitric oxide synthase 3): treatment, ISO PMID:23867624
- Kcnh2 (potassium voltage-gated channel subfamily H member 2): ISO from ClinVar PMID:25741868
- Cp (ceruloplasmin): ISO PMID:32630589
- H19 (H19 imprinted maternally expressed transcript): ameliorates, ISO PMID:30547791 | treatment, IEP PMID:30240970
- Fhit (fragile histidine triad diadenosine triphosphatase): ISO PMID:30107138
